TSNAX
Homo sapiens, miEAA, NPInter mature

microRNAs (3):
- hsa-miR-211-3p
- hsa-miR-299-3p
- hsa-miR-9-5p
